Organism: Mus musculus
Source: miEAA, miRWalk GO mature

microRNAs (6):
mmu-miR-26a-5p, mmu-miR-297a-5p, mmu-miR-34b-5p, mmu-miR-425-5p, mmu-miR-7b-5p, mmu-miR-9-5p

microRNA set: GO0016805 dipeptidase activity
